Organism: Homo sapiens
Source: miEAA, miRWalk GO mature

microRNAs (6):
hsa-miR-100-5p, hsa-miR-124-3p, hsa-miR-21-5p, hsa-miR-26b-5p, hsa-miR-7-5p, hsa-miR-99a-5p

microRNA set: GO0030314 junctional membrane complex
